Organism: Bos taurus
Source: Gene Ontology annotations
Aspect: cellular component
Evidence codes: IBA biological aspect of ancestor; IEA electronic annotation

Genes annotated directly (3):
- DCDC2 (doublecortin domain containing 2): is active in, IBA | located in, IEA
- GRXCR1 (glutaredoxin and cysteine rich domain containing 1): is active in, IBA | located in, IEA
- STRC (stereocilin): is active in, IBA | located in, IEA

Genes annotated directly: located in, IEA (4):
CDC14A, ELMOD3, RAC1, RSPH9

Further genes annotated to more specific terms (2):
IFT20 MKKS

GO term: kinocilium
A nonmotile primary cilium that is found at the apical surface of auditory receptor cells. The kinocilium is surrounded by actin-based stereocilia.
Identifier: GO:0060091
Parent terms: is a neuron projection; is a 9+2 non-motile cilium; part of stereocilium bundle; part of organelle
Child terms with annotated genes: kinociliary basal body (2)
